Organism: Homo sapiens
Source: KEA3, Cheng.PPI library
Content: binding partners compiled by Cheng and colleagues

Interacting proteins (8):
ELK1 MAP2K3 MAP2K6 MEGF10 TNKS2 TUBA1A TUBA4A TUBB

Kinase: TAOK2 (TAO kinase 2)
